# BIOCARTA_FIBRINOLYSIS_PATHWAY

Organism: Mus musculus
Source: MSigDB 2026.2.Mm, BioCarta pathways

Fibrinolysis Pathway. Clot formation and fibrinolysis is a balance of plasmin activation/inhibition and thrombin-thrombomodulin activity that regulates fibrin polymer formation and degradation. Active thrombin is produced by the cleavage of prothrombin in the intrinsic thrombin activation pathway or the extrinsic thrombin activation pathway. Cleavage of fibrinogen by thrombin releases the fibrin monomers that auto-polymerize within seconds into fibrin threads or fibers. The coagulation cascade has many feedback loops. One example is the binding of thrombin to the fibrin polymers resulting in a reduction in soluble thrombin. The fibers form a more stable clot as a result of the covalent bonds formed by activated factor XIII enzyme (also known as Fibrin stabilizing factor). These fibers form a mesh the traps platelets, blood cells and plasma to form a clot. The removal of the clot is caused by plasmin cleavage of the fibrin monomers into soluble fibrin degradation products. Plasmin is formed by the cleavage of plasminogen between Arg561 and Val562. Plasmin is a two-chain trypsin-like serine protease. Plasminogen activator inhibitor 1 (PAI1) and plasminogen activator inhibitor 2 (PAI2) inhibit cleavage of plasminogen by tissue-type plasminogen activator (tPA) or urokinase plasminogen activator (uPA). The presence of fibrin fibers and fibrin degradation products exert a two-fold stimulation of tPA and uPA. Plasmin activity is also inhibited by alpha2-antiplasmin. Thrombin activatable fibrinolysis inhibitor (TAFI) is a carboxy-peptidase B-like proenzyme activated by the thrombin-thrombomodulin dimer. TAFI cleaves (DD)E2 to separate DD and E fragments which do not enhance the activation of tPA or uPA and results in a reduced feedback signal. Disease Significance: Overabundance or increased activity of the plamsminogen activator inhibitors or reduced presence or function of tPA or uPA can result in atherosclerotic disease and venous thrombosis due to an increase in fibrin deposition or formation of a thrombus. Thrombosis can also result from plasminogen deficiency caused by a lack of protein or lack of functional protein. Reduced or depleted levels of alpha2-antiplamin can result in severe bleeding disorders.

Members (11):
- F13a1 (coagulation factor XIII, A1 subunit)
- Plat (plasminogen activator, tissue)
- F2 (coagulation factor II)
- Fgb (fibrinogen beta chain)
- Serpinb2 (serine (or cysteine) peptidase inhibitor, clade B, member 2)
- Fga (fibrinogen alpha chain)
- F2r (coagulation factor II thrombin receptor)
- Serpine1 (serine (or cysteine) peptidase inhibitor, clade E, member 1)
- Plau (plasminogen activator, urokinase)
- Plg (plasminogen)
- Fgg (fibrinogen gamma chain)
